# one-carbon metabolic process

Organism: Aspergillus nidulans FGSC A4
Source: Gene Ontology annotations
Aspect: biological process
Evidence codes: IEA electronic annotation; IMP mutant phenotype

The chemical reactions and pathways involving the transfer of one-carbon units in various oxidation states.

Genes annotated directly (2):
- ANIA_08215 (methylenetetrahydrofolate reductase (NAD(P)H) MET12): acts upstream of or within, IMP PMID:17257865
- ANIA_05883 (methylenetetrahydrofolate reductase (NAD(P)H) MET13): acts upstream of or within, IMP PMID:17257865

Genes annotated directly: involved in, IEA (4):
ANIA_01074 ANIA_03058 ANIA_01524 ANIA_10745

Further genes annotated to more specific terms (1):
ANIA_02998

Identifier: GO:0006730
Synonyms: one carbon metabolic process; one carbon metabolism; one-carbon metabolism; one-carbon transfer metabolic process; one-carbon transfer metabolism
Parent terms: is a small molecule metabolic process
Child terms with annotated genes: tetrahydrofolate interconversion (6)
